VIP+ CD27-AS1+ Layer 1-5 GABAergic Neuron CL0000617
Homo sapiens, Enrichr library Azimuth Cell Types 2021

Set type: marker genes of a cell type
Resource: https://azimuth.hubmapconsortium.org/

Genes (10):
- CALB2 (calbindin 2)
- ZDHHC2 (zDHHC palmitoyltransferase 2)
- FAT3 (FAT atypical cadherin 3)
- TOX (thymocyte selection associated high mobility group box)
- NR2E1 (nuclear receptor subfamily 2 group E member 1)
- CD27-AS1 (CD27 antisense RNA 1)
- KLHL1 (kelch like family member 1)
- IQGAP2 (IQ motif containing GTPase activating protein 2)
- VIP (vasoactive intestinal peptide)
- SMOC1 (SPARC related modular calcium binding 1)
